GO term: regulation of hormone biosynthetic process
Species: Arabidopsis thaliana
Database: Gene Ontology annotations
Description: Any process that modulates the frequency, rate or extent of the chemical reactions and pathways resulting in the formation of hormones.
Identifier: GO:0046885
Synonyms: regulation of hormone anabolism; regulation of hormone biosynthesis; regulation of hormone formation; regulation of hormone synthesis
Parent terms: is a regulation of biosynthetic process; is a regulation of hormone metabolic process
Regulates: regulates hormone biosynthetic process
Child terms with annotated genes: regulation of auxin biosynthetic process (17); negative regulation of hormone biosynthetic process (2); positive regulation of hormone biosynthetic process (7); regulation of steroid hormone biosynthetic process (4)
Aspect: biological process
Evidence codes: IMP mutant phenotype

Genes annotated directly (1):
- FMO GS-OX5 (flavin-monooxygenase glucosinolate S-oxygenase 5): acts upstream of or within, IMP PMID:32529723

Further genes annotated to more specific terms (21):
ADS1 ANT ASA1 ASB1 AT1G80360 AT3G23750 AT3G46110 BEN1 BIA1 BKI1 CES IDD14 IDD16 LEC2 MEE45 PIF4 PIL6 PLC2 RVE1 SGR5 YUC8
